Gene set: Vacuolar myopathy with sarcoplasmic reticulum protein aggregates ORPHA:88635
Species: Homo sapiens
Database: Enrichr library Orphanet Augmented 2021
Set type: genes associated with a disease
Resource: http://www.orphadata.org/

Genes (101):
ACTA1, ACTC1, ACTN2, ACTN3, AKAP6, APOBEC2, AQP4, ASB10, ASB15, ASB5, ATP1A2, C10orf71, CACNA1S, CAMK2A, CASQ1, CASQ2, CAV3, CKM, CKMT2, CMYA5, COX6A2, CSRP3, CTNNA3, DES, DHRS7C,
DUSP26, DUSP29, FABP3, FBXO40, FNDC5, FXYD1, HHATL, HRC, HSPB3, HSPB7, ITGA7, KBTBD13, KCNA5, KCNIP2, KCNT1, KLHL38, KLHL40, KLHL41, LDB3, LGI4, LMOD2, LRRC14B, LRRC30, LRRC39, LRRC3B,
MLIP, MYADML2, MYBPC1, MYBPC2, MYF6, MYH1, MYH2, MYH6, MYH7, MYH7B, MYL1, MYL2, MYL3, MYOM1, MYOZ1, MYOZ2, NMRK2, NRAP, NT5C1A, OPN4, PEBP4, PGAM2, PLPP7, PPP1R12B, PPP1R1A,
PPP1R3A, PRSS42P, PRSS44P, PYGM, RBFOX1, RPL7P3, RXRG, SGCA, SLN, SMCO1, SMPX, SMYD1, SRL, STYXL2, SYNPO2L, TCAP, THBS4, TNNI3K, TRDN, TRIM54, TRIM63, UBE2QL1, UNC45B, XIRP1, XIRP2,
YIPF7
